Transcription factor: ZSCAN4 (zinc finger and SCAN domain containing 4)
Species: Homo sapiens
Database: ChEA3 tissue library, pancreas
Content: genes co-expressed with the factor in samples of this tissue

Co-expressed genes (300):
SRMP2, OR1AB1P, RP11-694O4.1, HSP90AB7P, CTD-2542C24.14, RP11-631M6.3, RP11-362F19.2, RP11-160A9.3, RP11-340I6.5, RP11-561N12.2, RP11-345I18.4, RP6-22P16.1, CDR1, AC078899.3, RP11-680E19.1, AC010886.2, HMGB3P14, SPMIP2, MTND4P26, BNIP3P8, ZNF736P1Y, MTND5P29, RP11-359H18.2, OR8B7P, RHOXF2,
RP1-296G17.3, ZNF680P1, SHCBP1L, ST13P5, RPL21P135, ZNF733P, ZNF519P3, RP11-608O8.2, NAP1L1P2, ZNF849P, RP11-613H2.2, ST13P3, MS4A2, ZNF729, RP11-114M5.1, TUBBP10, RP11-39C10.1, ST13P18, RHOXF2B, CTSLP2, RP4-814D15.2, RP11-488L18.4, HNRNPA1P23, RP3-499B10.3, RPL7P10,
ST13P4, AC073055.2, HSP90B3P, TEDDM1, HNRNPA1P26, AC063976.7, MTRNR2L4, TEKT3, IL5RA, RPL7AP10, CTD-3006G17.2, PABPC1P1, RP11-123C21.2, EEF1A1P31, RP11-483G21.3, GSTA9P, SNX27, EIF2S2P5, AC004938.5, RP11-347H15.2, RP11-473P24.2, ZNF98, ZNF99, RP4-791C19.1, AKAP17BP,
RP11-163G10.2, DDX6P2, CCNL2P1, ZNF355P, GAPDHP2, SHLD2P2, FUCA1P1, TMEM239, NANOGP1, ZNF723, CMB9-14B22.1, AC002429.5, HNRNPA1P28, MTND5P21, TPT1P11, GPLD1, LYPD4, ZNF92P2, NPM1P14, TMPRSS11B, TUBB4BP7, CSF2RA, CNDP1, SLC60A2P1, ENO4,
AFMID, TMEM14EP, LRRC37A5P, UBTFL11, RP3-341D10.1, ZNF92, NDUFAF4P2, CTD-2538A21.1, DCLRE1C, ANKRD30B, RP4-673D20.6, C10orf67, DSCR8, MTND2P40, RPL5P14, ACTG1P19, LRRC37A, AICDA, ERHP1, GAN, RP1-34L19.1, RP11-432N13.2, ZNF662, SPATA4, DBF4P1,
UBE2NL, ANKRD45, RP11-354K4.1, MS4A10, TSPYL1, AC083899.1, GTF2IRD2P1, STAR, RRN3P1, EYA1, KB-1980E6.2, GDPGP1, CTC-543D15.1, GON4L, ABC7-42418200C9.1, RP5-994D16.11, UBTFL9, TERB1, MYADML, WIF1, AC005281.1, IBA57, AC144530.1, TUBBP2, ZNF285,
SDAD1P1, CNR2, RP11-146N23.1, NDUFB4P2, TNIP3, SDHCP4, PCNX2, RPL7P26, SFI1, SLC35G5, AC090453.1, RP11-503N18.5, NIFKP6, NIFKP4, ZNF72BP, AC073264.10, ZNF492, MTND1P14, DASS-23B5.1, MAEL, RBM17P4, MARK2P8, ANKUB1, RP11-104C4.6, OR2H2,
CCDC148, TAS1R1, ZNF577, RP11-531F16.3, HMGN2P28, CTD-2561J22.2, AC010733.5, CTAGE12P, PPIL6, AC074141.3, MYO3B, RP11-43P5.1, RP11-532L16.1, BTBD7P1, TDRD12, RPS2P45, ZNF107, SYCP3, PGBD4, DNAJB5P1, RHD, AC011043.2, AC011841.1, RP11-21G15.1, RPL22P18,
RP11-420K14.1, RPL7P36, RP11-358L22.2, SALL3, AC008686.1, RP11-484L7.1, RPS3AP5, SERBP1P1, ZNF284, SCRG1, OR8B5P, ZNF66, CTD-3233P19.8, OFD1P17, AC138517.6, RGSL1, KLLN, CRB1, PGK1P2, RP11-628J14.1, SULT1A1, WBP2NL, GCM1, FGF8, LGI1,
RP11-113I24.1, ALG14, INTS6, CD3G, HNRNPCP3, RP11-451G4.2, RP5-928E24.4, CTD-2062F14.2, NUS1P1, GPR83, HRC, ZNF737, AC091493.1, USF1, HMGN1P14, MYOG, OR7E21P, CDKL1, HNRNPA1P27, RPS3AP46, SUZ12P1, ADHFE1, KIAA0825, EMX2, PRSS3P1,
RPL3P7, GPR85, RP11-561B11.1, RP11-119F7.3, ZNF414, AC004386.4, KIAA1210, GPATCH2, MIR9-1HG, HTATSF1P1, RP11-350G24.2, RP11-211G3.2, BCORP1, MTHFD2P1, USP44, TEX56P, SCUBE1, CELF5, PPM1N, RP11-255H23.2, RP11-703I16.3, TBR1, SLC25A48, ZNF688, CCT8P1,
CYCSP35, OR7E148P, RP11-93O17.2, RAD52, GBP1P1, LMO3, RP11-66N5.2, BRD7P1, RP11-159K7.1, RPL7AP69, MTATP8P2, CDY7P, PPP1R12BP1, CTD-2299E8.1, RP11-480O10.2, RPGRIP1, RP5-964H19.2, OR7E55P, SEC63P2, FAM110D, KRTAP5-4, RP13-383K5.4, VN1R8P, IMPDH1P6, UBE2HP1
